MLXIP (MLX interacting protein) (part 4 of 5)
Homo sapiens, GTRD 20.06

Method: at least one ChIP-seq meta-cluster of the factor in the promoter, -1000 to +100 bp from the transcription start site

Bound genes, continued:
ENSG00000227248, SNX19, UNC79, RUVBL1, CHPF, SF3A2, ENSG00000254699, ENAH, MTDH, SLCO4A1, CBR3-AS1, UBE2D2, CNN2, GSK3B, COA6-AS1, ENSG00000273269, TRIM2, ENTREP1, USP45, MAP3K11, CSNK2A2, STX17, LINC00472, SRSF1, KBTBD11-OT1,
SH3PXD2B, OTUD3, CCNYL1, ZNF280D, RAB35, ENSG00000279901, PIERCE2, ETF1, TENT2, PFKFB4, LOC388282, UCK2, CBX1, LINC01465, LOC124902769, SLC25A3, UBTD2, FAM20B, STT3A-AS1, CPA3, ARID2, GSS, SNRPD3, MAP2K3, BRCA1,
PPM1J, HERC4, ENSG00000256100, UBE4A, MRPL3, MELK, MAU2, H2BC7, PRRT3-AS1, PAXIP1, BNIP3L, ENSG00000234816, ALG1, MTFR2, FOXN2, GAREM1, PDIA4, SNORD13, RPS6KB1, LRRC58, TRA2A, DNAH6, LOC124906209, ENSG00000213981, LOC730668,
PSME3IP1, P2RX6, INSR, APOO, QTGAL, BMP2K-DT, ENSG00000187695, PFN2, WWC3, TXNDC17, MIR4530, AL022315.1, TRMT10B, MRPL20-AS1, URGCP, SNX13, ASGR1, PRKAB2, ZSWIM9, ELL, U2AF1L4, USP48, STK40, ZNF384, TSFM,
SEC61A1, RAB20, NSUN6, CNOT7, EHHADH, LINC00863, ZNF232-AS1, MMS22L, ZNF605, F3, DCTN3, KLC4, ZNF414, SACM1L, CCL2, VLDLR-AS1, POLE3, NFYC, TMEM116, BSN, MICAL3, DVL1, ZNF512B, TMEM161B-DT, AGA,
CCRL2, TRABD2B, SCAF4, COQ6, LOC124905134, PDGFRB, TOP1MT, ZBTB8A, ADAMTS1, CDK5RAP2, ZNF282, DTWD1, FMC1, NUDT1, NCAPH2, DYNC1I1, GNAQ, SRP54, KRT86, TM2D2, LCMT1-AS1, CATIP-AS1, CORO7, RPP38-DT, ENSG00000255159,
CCNA2, ZNF207, FLT3LG, RINL, MMP14, PHACTR1, HNRNPL, CCDC82, ARRB1, NT5C3B, TOX4, ENSG00000253618, SNX4, AC048344.4, FAM193B, TBC1D4, IER5L, PRKCH, ZPR1, BTBD8, ENSG00000254333, RCOR1, UBXN11, ENSG00000243696, GGT7,
PDE4B, ENSG00000227141, IRAK2, Vault-3, DCTN6, ENPP4, SCUBE2, COX17, ENSG00000186301, RPL7, NAT10, MMACHC, CCNO, HMGA1, MRPL14, RNF214, PTPMT1, RBM12B, PACRG, ENSG00000228624, ZFP90, PXDNL, MAPKAPK3, LLGL2, ARHGAP10,
PALS1, AHRR, ENSG00000255128, DR1, DHX35, AC135178.4, TGS1, MUS81, SETDB2, ZNF516, DKKL1, ZNF593, AL024474.2, FRG1, FALEC, LINC02613, EZH2, ELMOD1, RND2, SOX9, EFNB2, LYPLA2, CHD3, NIT2, PHYHD1,
KIZ, LPCAT4, ENSG00000253232, DCAF15, EIF2S2, IMPA1, SDHA, MATCAP2, SNTB1, AL022157.1, RAMAC, PPP1R9B, PTPRO, ENSG00000144785, BCL2L2, COPA, B4GAT1-DT, LAMTOR3, MIR574, FMO4, RASA2, ENSG00000272172, PGS1, LOC124902629, PTPN13,
ENSG00000239332, ENSG00000260608, HSD17B10, CCDC85C, PRR5, RNA5SP456, KCNC4-DT, AC087623.2, GGCX, LRRC45, ENSG00000272057, ENSG00000267314, MAD1L1, SELENOF, MYL6B, IFT172, PTOV1-AS1, PACSIN2, METTL26, WASHC4, ALDH1L2, UBE2O, DBN1, ENSG00000280890, ALDOA,
PROSER2-AS1, UBE2F, TOR1B, TUBA1C, MTA3, ZNF230, MAP3K14, GNB4, COA8, MAP4K1, TBC1D16, LRRFIP1, FAABTP, ENSG00000279340, LINC02777, RAET1G, UCP2, AL161729.1, DNALI1, KIF5B, ZNF91, BET1L, SLC12A2-DT, ETV5, PSMF1,
PRR3, CABYR, CREB3L2, NDE1, WDR81, TRAF7, TNFRSF1A, TRIL, THOP1, GNAZ, ARID1A, N4BP2L2, GGT5, IFIH1, ALDH16A1, ENSG00000232259, TSC22D1-AS1, C11orf58, ENSG00000246334, DNHD1, ENSG00000229530, CEP68, UBE2N, HS1BP3, AC132872.2,
BHMT2, OVCA2, HDAC10, ENSG00000215905, FAM81A, RASAL2-AS1, ATP2A1-AS1, BRK1, RPS6KC1, MRPS2, ENSG00000235121, MKI67, BSN-DT, ENSG00000242444, AC078828.1, AL049539.1, CCAR2, BRCA2, EXOSC9, SNHG21, SMIM13, TUBGCP5, PDCD2L, ENSG00000234336, KCTD7,
CLP1, CD101-AS1, RAD50, SKIL, PIK3R2, AC008764.6, STING1, SLC9A7, MRPL43, AL137060.3, ENSG00000235159, PDXP-DT, LINC02987, CLIC4, CELSR3, NTNG2, TYSND1, TXNRD2, RBM8A, RAB3GAP1, KDM5B, SYNGR2, IL17RC, TRAM2-AS1, TBC1D14,
AC067930.1, HRAS, KHDC4, ARMC10, ARHGAP29, JPT1, LUC7L3, KIN, ARHGEF26-AS1, GTF3C2-AS2, SLC27A1, KLHL30, PPP2R2A, AC011445.2, MYCBP2, LOC124900414, TULP3, AC145124.1, TPK1, PPP3R1, DFFA, LCIIAR, ACTR3, ZNF398, GRAMD1B,
CITED2, THUMPD3, PCDHGC3, FBXO31, ATG5, AC015845.2, NAA20, ETFBKMT, BTBD7, PALM2AKAP2-AS1, ENSG00000259023, TUBE1, ALDH7A1, FXN, GAS1, TGDS, SYTL2, C6orf89, PLPP7, DEDD, ENSG00000270419, MCOLN2, TMEM97, ZNF438, SLC44A1,
CENPX, IPO8, DHCR7, PPIEL, ZNF316, ENSG00000279840, CYFIP1, BAMBI, ENSG00000242759, TOP6BL, STX18, MYH9-DT, SAT1, ACVR1, DRC9, ENSG00000276784, BORA, RN7SL1, ZNF561-AS1, SPAG17, PUM1, ARF6, DUSP4, LRRK2, OTUD7A,
LINC00908, MIRLET7IHG, LINC01132, CORO2A, AC007952.6, LINC00869, SLK, APOL3, STIM1, H3C11, ESD, SNORD58B, ENSG00000259215, LRPAP1, ENSG00000250282, ADCK5, LINC01010, ARMCX3, RAB30-DT, SORCS2, TRMT11, THAP5, PDE4D-AS1, MX1, PAXBP1-AS1,
HEXA-AS1, OSTM1, ENSG00000260685, MIR3934, CDNF, AC106028.2, SLC50A1, CREB3, SFT2D2, SRP72, STXBP4, PTPN23, UBE2Z, RPL19, KCTD11, THAP9, ACSS2, SDAD1P1, ATAD2, AC139887.1, ZNF480, HCG25, P3H4, TBC1D8-AS1, FAM193A,
C1QL4, EEF1G, B4GALT2, CHD2, DOK7, PDZD7, ENSG00000256007, CLPX, PPP2R1B, ZNF789, ZNF8, ZNF512, ENSG00000273571, DESI1, SUFU, ENSG00000228848, VSIR, PCDH9, NHSL1, CAPN14, CAPN7, DVL3, APIP, STRA6, PGM5P2,
AC092120.1, ENSG00000273536, NTAQ1, GBP3, FAN1, RABL2B, AC104123.1, MIIP, TOP3B, ZNF671, ENSG00000259354, KHNYN, TNS3, ENSG00000240759, AC016526.4, ENSG00000233143, OSMR, EXTL3, LOC101928093, CSTA, GON7, CHRAC1, ENSG00000229652, AC090912.1, ASAH1,
RNU6-354P, ACOT13, RBM18, SLX4IP, ATXN7L1, C5orf15, PRELID1, ZFAND2A-DT, LPIN3, RNU2-17P, ENSG00000280132, PRKDC, CEP164, COA5, C3orf86P, NARF-AS2, HERPUD2-AS1, LIMA1, GPR68, ENSG00000240063, PSMA7, TRIM63, ACSL3, AKIRIN2, UTP25,
TCIRG1, CSHL1, FAM234A, DPCD, MMP24OS, ZNF829, ARL6IP1, ENSG00000267740, MCMDC2, EHD2, ENSG00000249776, PSME2, ENSG00000224418, CCDC134, IFNGR1, MYL12-AS1, EAF1, ENSG00000258101, SNX17, MADCAM1, PAFAH2, COL8A1, ENSG00000255790, NMRAL1, EEPD1,
AL161772.1, ALDH4A1, RPS2P37, MIR3611, LPP, TRMT44, ENSG00000281655, SMC3, ENSG00000256742, NTNG1, HLA-DMA, ABRA, ZCCHC4, RN7SKP193, SCPEP1, RNU1-38P, IFI35, ENSG00000258655, MAP3K13, FBXO46, WDR18, ITGB5, ZBTB18, DNAJC3, FGD5-AS1,
CDK5RAP1, BAZ1B, CCDC78, ANKHD1-DT, SLC2A1-DT, XPC, MFSD1, PEDS1, RACGAP1, LINC02843, UBA5, MSLNL, ENSG00000280326, SEC61G, ENSG00000272741, FHOD3, MSX2, TM9SF3, EXOC2, LINC02226, FHIP1A, ZNF674, MYRF, ISLR2, NUP50-DT,
CPD, GNG7, LVRN, SERPINF1, AC010201.1, HEBP1, H2AC11, ENSG00000283619, ENSG00000279378, FBXO33, ABI1, CCNB1IP1, ENSG00000245958, CPOX, ENSG00000256407, AGAP3, KDM1A, ADSS1, ENSG00000276116, CATSPER2P1, AL133481.1, AC021739.2, JTB, KLHL24, METTL18,
RORB, APTR, NUP155, EDC3, VIM-AS1, LYPLAL1, UTP11, MARCHF7, ENTR1, AL157413.1, IRF2BPL, ETFB, CIAO1, RPL17P39, ANXA4, AC091965.1, MKLN1-AS, KIF5C, KEAP1, BBS9, KLHL11, LTAP1, MIR3189, TM4SF1, ENOX2,
FBXL6, SLC7A7, HARS1, RAB34, COQ8B, ALKBH3, DNAJC6, STX3, LINC00877, TRAPPC3, ARMCX4, AC027682.4, CBFA2T2, AL022310.1, DPM1, PABPC4, HNRNPA0, ENSG00000234775, STK10, RAB2A, STAT6, WDFY1, H3C1, RNF113A, RNF13,
NLGN4Y-AS1, ZNF454, DZIP1, ITGA9-AS1, RSAD1, TCOF1, E2F8, CP, ENSG00000179082, COASY, PPP2R5B, REXO1, RAP1GAP, ODF2, MRPS10, SP1, MYBBP1A, ENSG00000243538, RASL11B, ZGPAT, RBM6, GOLGA8B, TTC41P, FNDC3B, H2BC12,
TMTC2, ENSG00000225513, NADK, AURKAIP1, RAET1E-AS1, ENSG00000249494, RPL27A, PRR5L, AAK1, ZBBX, CTDNEP1, SNHG15, ASNS, PIERCE1, SNORA24, CIBAR1-DT, UPK2, CARHSP1, NOP16, SC5D, CEP128, SETD5, ZNF460, LOC105372295, ACAT1,
POLR3E, KLHL8, LRBA, OGFOD2, ZHX1-C8orf76, ENSG00000229647, EPHA2, PES1, TBCCD1, Z97205.2, DGKQ, INTS15, OVOS2P, KBTBD3, EGR3, THUMPD1, RFESD, CASC18, CHKB, ENSG00000273472, ZNF692-DT, STARD5, POMZP3, GSN, SPHK1,
SRR, LOC100419318, ENSG00000261487, MIR196A2, AC135371.1, SLC12A4, SPSB1, MACROH2A1, PLEKHM2, MIMS1, IRF9, LINC00933, ARVCF, ENSG00000215838, CCNE1, ENSG00000243280, ESYT2, ENSG00000246877, MED1, STARD4, SAP30-DT, KRTAP4-7, PXDC1, ERGIC2, TUSC2,
SGF29, FANCA, LSM2, NBR1, VPS51, ENSG00000226510, PTH1R, RAB11FIP3, Metazoa_SRP, PDXK, ST6GALNAC6-1, SPATA24, ACTR6, UBE2L3, TRIM62, AL117378.2, RGL1, DNAJC10, NDFIP1, AUNIP, LINC02870, NEMF, CDPF1, ADAP2, LINC00561,
FAHD1, ENSG00000257818, ENSG00000181135, RANBP10, AC211476.2, NRAV, RHCE, SVBP, ENOSF1, MITD1, RNF11, BMPER, DLGAP4, ATP6V1A, SPAG4, CRLF1, DDIT3, SNIP1, DIAPH2, CSE1L-DT, DCAF7, PRCC, FOXP1, FUT8, MTMR4,
LINC03041, AL133551.1, ENSG00000232909, TOB1, GUSBP2, BTD, LSM8, MCM3AP-AS1, NHERF2, ARHGEF17, AC005332.4, NAA50P2, PWP2, ENSG00000279430, CBX6, RPL35, PPP2R3B, ZHX3, WASHC2C, SPATA17, APBA1, ANTXR2, KLF6, BRD1, NFKBIZ,
DNPEP-AS1, RNU6-188P, RN7SKP175, PPIAP68, MC5R, ENSG00000215447, PIKFYVE, FGD4, Z94721.1, ZNF860, ABLIM3, XPR1, TPST2, TMEM139, ME1, FUCA1, SLC2A6, CAMK2N1, TAP2, NPW, DPF1, ENSG00000214900, POLA2, TICRR, RPL14,
PREPL, B9D1, SIRT7, SSBP1, LRP4-AS1, SEMA4F, XPNPEP3, TROAP, CCDC42, GGA1, ARL13B, IGFBP2, MTRFR, CEP63, PYCARD, C1orf35, ENSG00000151327, PDLIM1, HIF1A, CRYZL1, AC074032.1, SNAI2, MDN1, ENSG00000205464, ENSG00000271443,
ENSG00000283411, DIAPH1-AS1, PACC1, H3-3B, HSPB8, AP003123.1, DNAL1, SORT1, PHYH, POLR2J, TFCP2, PPP1CC, MCTP1, ZNF525, GMPR, AL117336.1, ENSG00000275646, MPP2, POLE2, CC2D1B, KLF13, ANGPT1, CDC42EP5, CLDN6, GOLGA2,
ENSG00000235495, ENSG00000273272, AC064799.2, GPR156, SETD3, SHARPIN, AC243585.1, ADAMTSL1, KRT80, MAEA, PPP2CB, SMG1P3, LOXL1, ZNF225, TDP1, AL031668.1, TMEM255B, KRT34, USP18, AF129075.2, ENSG00000231294, SLC12A1, TP53I13, THBS3, ARRDC1-AS1,
PDE6B, CALB2, CENPA, KLHL41, OST4, ID3, LRGUK, AL031665.2, LINC00968, MFAP1, TIMELESS, ENSG00000256004, MINDY3, NR4A1, NBR2, AC012615.1, ZNF416, TAB3, ZNF439, DENND2B, ENSG00000283352, NAGPA, ZNF391, ATXN7, ENSG00000273432,
ENSG00000270412, VPS4B, EEIG1, SH3TC2, CHRNA5, TSPAN6, EXOC1, RAP2B, SLC39A9, ENSG00000115239, ENSG00000249026, SNRPN, AKR1A1, H2BC17, RNF103, MTURN, ENSG00000279362, ENTPD3-AS1, ENSG00000267519, DDX6, SMUG1-AS1, KMT2A, ASB6, NSRP1, CITED1,
DBF4B, DTYMK, HAUS6, LINC02352, LINC01563, LINC01778, SLC25A17, RHOT1, PAM, DNA2, SERGEF, CHERP, STK33, ENSG00000215464, MINAR1, AC112907.3, FAAP24, DGLUCY, AL365295.1, WWTR1, CORO2B, MYL12B, ENSG00000282682, RNU6-1291P, VCF2,
HARBI1, LIPC-AS1, ELMOD3, GADD45A, ZFX-AS1, SSR4P1, ENSG00000257906, ENSG00000233871, SETBP1, NDUFB11, LOC101927839, TSNARE1, ST6GALNAC4, HDAC11, CCDC126, C5orf47, UQCRC1, CYTH3, COX7C, SEPTIN10, C1RL, RN7SL635P, TRIM25, TOM1L2, CCNL2,
CABLES2, AC099314.1, ZBTB33, ROR2, HMGB3P22, ENSG00000270876, AL138995.1, NADK2, MEIS1, MSC-AS1, TMEM147-AS1, RNA5SP152, FZR1, HADHA, G6PC3, ENSG00000240790, SIX2, EPM2AIP1, RRAGA, TNFRSF19, MIEF1, HRH1, NEAT1, CNNM2, EIF2AK4,
ORMDL2, ZKSCAN3, DDX59-AS1, SUCLA2, MT-RNR1, ST3GAL1, ALG1L2, SLC30A1, MRPL27, SLC7A6, MGST3, D2HGDH, MARK2, FRY, SLC41A2, SWAP70, RNA5SP240, MANEAL, ENSG00000273654, AMN1, CCN5, CENPW, GATM, ENSG00000225760, SNRPE,
SEC31A, AC004946.2, EXT1, RNF213-AS1, CD109, MIR3143, CDC42BPB, AKAP3, TTC39C, DPY19L1, ENSG00000254929, LOC100418723, ARF5, PYCR1, KMT2D, CST9, EEF2KMT, HMG20B, ENSG00000158747, TRIM5, S100A2, C19orf48P, DCTN4, SLC16A3, TMCC2,
PCCA, OS9, INPPL1, TASOR2, ENSG00000257649, ZNHIT6, SMPD1, MOB3C, CYRIB, LINC02018, ITGB7, ENSG00000229947, DUSP22, CCDC190, PEAK1, COX7A2, LRRC23, DIP2A, ENSG00000260081, TOP1, SETMAR, DIXDC1, TNPO2, ENSG00000228512, FTH1,
ENSG00000254678, AK5, SPPL2A, CC2D1A, ENSG00000280321, ENSG00000231840, BMPR2, LOC101929494, SYCP2L, TMC7, SPSB4, TREX2, ANKEF1, CXCL8, PDK3, CSGALNACT2-DT, IL31RA, ARHGEF39, FCGRT, CLDN5, WFIKKN2, ACAT2, SPRYD7, PARAIL, PTGR3,
ZFYVE28, UBE2I, SGO1, RPL27, AOX2P, OSBPL1A, MCM5, RPS21-DT, CC2D2A, AL356310.1, ENSG00000279048, AC006159.2, MSH5-SAPCD1, CARHSP1-DT, HMGB3, RLIG1, TCAF1, HJV, RC3H1-DT, RNF135, SPEF2, PISD, DDR1, GPR137C, TMOD2,
AC012645.4, NUP107, RNASEL, C3AR1, KCP, SLC26A4, ENSG00000280987, ENSG00000224032, CALR3, BRD2, CCT6P3, ENSG00000226445, ENSG00000236750, SLC12A2, ELOA-AS1, BRF2, DMTF1-AS1, MXI1, AL021408.1, AC103740.2, AGPAT1, SRSF10, TMEM131L, GRIN2C, MCRIP2,
RPL28, ENSG00000251439, MT-TA, CFLAR, PPP2R5D, CTTNBP2NL, ENSG00000223734, IRF2-DT, AC112219.2, ATF3, SNN, LINC00706, ENSG00000228323, LRRD1, CCNDBP1, MLH1, CENPBD1P, ENSG00000233825, TM7SF3, ZNF691, NR2C2AP, SGPL1, ENSG00000259784, RPL13A, ENSG00000238123,
TMEM205, ZNF443, VASP, DDX24, MMUT, PDSS2, CHCHD2, POR, TLE2, BMPR1B, SERPINH1, LTBP3, ENSG00000278863, DSP-AS1, APPL1, CCDC136, MAN2B2, ENSG00000240328, ARPC1B, KIF18A, SNAI3, AC022146.2, LIMCH1, GPHRB, ENTREP3,
RHOBTB2, HMGB1, AC015712.7, MBL1P, PDCD6IP, LINC01234, GATC, FBXL7, AC074031.1, SDHB, ECRG4, PIBF1, GCFC2, KDM6A, EBPL, ZKSCAN1, SLC4A3, AL031432.3, AEBP2, SNORD93, FAM222A, HCG20, ERCC5, COX11, ACADS,
CRTC1, ENSG00000279144, IPO7, FAM120AOS, TUBA3FP, GPHN, MFSD12, TMEM183A, PKNOX2-DT, COL4A3, TWF2, IQCE, ACBD4, RNU6-1105P, PTPRS, OARD1, AKAP1-DT, PPP6R3, ENSG00000279322, USP47, NAT1, KLF5, NEK2-DT, RPLP1, CX3CL1,
RNU6-638P, ENSG00000223508, TP53RK, ENSG00000280277, SNX2, ENSG00000269961, P4HA2, AKR7A2, TP53INP2, CTHRC1, MOSMO, SDHAF3, CASP4LP, ENSG00000262879, TPR, SIX6, RAC1, MCM8-AS1, TAFAZZIN, HIGD2A, AK7, PINK1, ZBED4, TRIR, PIP4P1,
GPX4, GNS, LATS2, CCNG1, ENSG00000231167, RNVU1-31, GLYATL1, NDUFS1, ZFYVE9, RPL7AP83, ZSWIM3, ARL5C, UNC119B, ENSG00000260488, LINC01013, TEAD1, AC091045.1, FRS3, PITPNC1, GDF15, TMEM161B, MIR23A, SHLD1, MRPS18A, ENSG00000283189,
INPP5A, PCYOX1, ABCA6, CHML, ELK4, CDK18, LITATS1, ZNF354C, PABPC1L, DHRS3, RNF40, BCL2L1, PTX3, COMMD2, ENSG00000232057, ENSG00000204060, ENSG00000272617, LPAR6, RPGRIP1L, ARHGAP5, HSPA8, ARHGEF40, USP25, PURA, CCDC30,
AL158835.2, NUBPL, ENSG00000232298, AL645939.4, CRY1, CLIP2, TIFA, GLYR1, TMEM106C, SPTBN1, AC117386.2, PLCE1-AS1, KRT10-AS1, PARD6G, DNAJB6, IRF3, TMEM268, AL136298.1, PYGL, IFNAR1, YAE1, G6PD, AP003068.3, C1QTNF5, SAP130,
PNPLA2, C18orf54, FBXL5, IMPDH1, RNU6-112P, SYNPO, SKP1, HOXA10-HOXA9, DSCR9, PTGES2, FBXO30, LMNTD2, ZMYM1, LOC105372165, ENSG00000251374, FAM21EP, LOC124906377, KCNQ2, MIS18A, ARRDC2, NSFL1C, ENSG00000140650, LOC124909446, ENSG00000235084, ASB16-AS1,
AMPD3, ZNF585B, POMT2, TSKU, ABCA13, ATP5PO, DHX34, NGDN, MPZ, ARFRP1, PAM16, RNF14, ZNF283, AL162311.3, ENSG00000260622, TM4SF1-AS1, AL157371.1, MCAT, AC098934.4, DNAAF4, PSIP1, MAP3K20, C10orf88, MIR3190, ZNF268,
ARHGAP29-AS1, KDSR, HAT1, DPH3, BKGD, ACD, PRR7, AC079305.3, BABAM2, KIAA1191, HTRA2, CCDC138, RFXAP, LOC101929460, NDUFA3, SPATA4, FAM86C1P, LGALSL, TXNDC9, ITPKB, RPP21, VCAM1, ZNF326, AP3B2, SUGT1P4-STRA6LP-CCDC180,
ROBO1, ZFP36L2, INTS3, SLC25A37, THAP1, ENSG00000280331, MSH5, TMOD1, EPB41L1, PTGES3L, KRTAP2-4, PDE11A, EN1, LEMD1, AC099541.1, DCTN2, AC096920.1, FTL, ANO7, ENSG00000269473, ENSG00000223799, ENSG00000231878, LINC01805, COXFA4L2, IFT22,
CYP17A1-AS1, AC134312.4, RXRB, AQP5, PPP1R18, TMEM54, ENSG00000237775, GIHCG, AC022098.4, PLAT, NDUFC1, PIGC, LINC02868, E4F1, TRAK1, KCNN3, ROMO1, ZSCAN31, C12orf60, ENSG00000259424, ENSG00000260641, GTF3C5, PIGP, CEBPB, COL5A1,
AC008443.4, XPOTP1, PSMC3IP, ABRAXAS2, GARIN5A, MAMDC2-AS1, PTPN12, AC026401.1, C2CD3, TRNAU1AP, ENSG00000196295, GUSBP1, PPP1R14B-AS1, ATP6V1E1, ENSG00000260282, GRB10, TMEM70, ERO1A, ENSG00000241690, FRG1BP, CFAP52, AJ011931.1, VWA5A, MRPL57, KIF3A,
CNBP, ENSG00000250914, RPL23AP5, ATPSCKMT, ENSG00000216519, MRPS23, DPM2, TRPC6P5, CCNK, NDRG1, BCL7C, KDM6B, MRFAP1, AC144836.1, SEMA6C, IL4R, EMG1, PLAU, CPSF1, AL109811.4, IKBKE, BTNL12P, RABL6, CSF1R, MRPS9,
EIF2B5, ZFYVE27, SCYL1, ENSG00000255121, RPL3, ZNF286A, TPT1, C1orf53, C1orf52, ENSG00000251583, METTL16, CRAMP1, LOC105370047, PSMG4, GDNF, STARD3, PCK2, TNFAIP1, ZBTB5, RAF1, SMIM7, ENSG00000149557, HSD17B8, AL133396.2, CDCP2,
COPS7B, LAMB2, BRD3, RNA5SP21, SDAD1, PCLAF, GPR17, PGPEP1L, FAM227A, RAMP1, PDHX, MGA, MIR378D2HG, COPB2-DT, ENSG00000223725, ENSG00000139323, NUMA1-AS1, TLK2, USP27X, CAMK1G, TNFRSF10C, PTTG1IP, RBM27-POU4F3, SLC9A9, ENSG00000279584,
MED4, MRPL21, ENSG00000267383, ARHGAP17, RN7SL2, RAI1, CYTOR, RREB1, LOC124903931, CDT1, SNAP47, B3GALT2, ENSG00000273734, ENSG00000267001, AC025259.1, TBPL1, CD27-AS1, MAB21L3, NR2C2, STRAP, SEL1L2, TIGD2, B4GALT4, TBL1X, VPS39,
MPRIP, SYNGR3, TDP2, CTNNA1-AS1, AC018761.2, CTDSP1, MAOA, AL109945.1, ENSG00000254979, RHOBTB3, BPGM, CDR2-DT, CHURC1, TRIM13, PPP1R2, LRRC74B, UNC45A, AC011468.5, ZNF470-DT, AC020765.2, FHOD1, ENSG00000272556, LINC00881, GIGYF2, JAKMIP2,
ENSG00000260657, VWA7, ZCCHC17, LZTFL1, AC080013.5, EFEMP2, BBLN, ENSG00000224361, PHF3, MND1, G2E3, CHP1, CEP95, TPGS1, CES2, ZNF764, GRPEL2, ATP5MF, ENSG00000280571, NDUFB6, MPZL1, TPST1, LINC00680, ENSG00000256646, RHOB,
ANKRD17, SLC45A2, ENSG00000272145, TSEN2, TIMP2, MRPL46, TSPAN14, AP000892.1, ASH2L, OSBPL5, NLE1, PRRG1, UBXN1, BCL6, RBM11P1, PID1, AC126696.1, MIR4289, ENSG00000166272, RHBDF1, SEMA6A, CALU, PLXNA3, SPART, RABGAP1L-DT,
CSTPP1, MDM4, POU2F3, NUAK1, DKK2-AS2, ENSG00000270316, ENSG00000234041, ATP8B1, NEU1, AC103591.3, TESK2, SLC25A25, ZNF141, HMGXB3, AC090617.1, AL357673.2, KIF1C, ASNSD1, HS3ST3B1, B4GAT1, CLIP4, RNF26, PMS2CL, GET1, DPH2,
HNRNPU, BEND7, CALCOCO2, SF3B3, LOC124903420, MAP1LC3A, PSMD14, CELF2, ARC, ZNF879, IZUMO4, HAUS3, CPNE7, MTIF2, ENSG00000260537, DNPH1, METRN, FKBP9, EPHX1, CAP1, MAP1S, ELMO1, SLC39A2, PTS, IRAK4,
TIMMDC1, TMEM263-DT, IREB2, FGFR3, ZNF174, DOP1A, SNRPB, KHDRBS1, AC012291.2, DHX16, FAM32A, ZNF774, BCAM, CXCL12, VPS36, ACADSB, ESYT3, NHERF1, DOCK10, ENSG00000258793, FOXRED1, KLF2-DT, GIT2, UBR5, STXBP5,
SLC17A7, SEC63, AC100793.2, CISD1, AKR1C3, SLC2A9, SYS1, SQLE, GRHPR, ZBTB44-DT, ABAT, GMEB1, RN7SL692P, WHAMM, ZNF843, KCTD21, AL392172.1, SPECC1, GPR37L1, AC116036.2, CYB5A, AC123595.2, PRDX4, SYAP1, ENSG00000279619,
LOC100289230, ARSI, METTL5, ZNF202, ENSG00000258427, REXO4, LINC01347, ARHGEF16, SOX2-OT, CHST10, SCAND1, SRSF7, INCENP, CKAP2L, ENSG00000238287, PI4K2A, SNHG8, CHMP1A, TUBA1A, JRKL, METAP1, LOC100287808, TIMM9, OXCT1, MIR3914-1,
FOXK1, HOXA9, SYMPK, LETM1, SEPSECS, CEP89, WDR26, EIF4H, PNPLA3, NDEL1, BTN3A3, ENSG00000255727, UQCC5, GINS2, AC009063.1, PPIA, VPS37B, SMARCA4, PSTK, ENSG00000280177, ZNF385D-AS2, B4GALT1, AUH, FRMD4B, SELENON,
AL591845.1, PKD2, UBR1, AC010319.3, STK3, ENSG00000279122, GOLGA8A, IMPACT, BCAS1, PPME1, MAT2A, SCARB2, PEA15, LOC101927269, UBTD1, GPRACR, VHL, LINC02941, CYSTM1, QSOX2, AVPR2, ENSG00000268173, IRAG1-AS1, MALT1, ZNF841,
ZSCAN32, PRKAB1, ATG101, POLR2J2-UPK3BL1, BRAT1, LNCMB1, PRKAR2A, IFFO1, RN7SL832P, PDIA6, RPS8, CPTP, URGCP-MRPS24, ABCA7, PHLPP2, ENSG00000227068, PIGB, ZNF263, TCEAL9, MCMBP, MOGAT1, LUARIS, GPN1, S100A11, AC005540.1,
MIR100HG, NOC2L, STXBP3, LOC105274304, ENSG00000242849, AC138207.4, FLG-AS1, NEK6, PIWIL4, ZNF696, CGNL1, PHF1, GLO1, ENSG00000224367, ENSG00000266202, SP140L, XYLB, ENSG00000228265, NUDT14, THSD1, MED18, CCZ1B, SLC38A6, DTX3L, LINC02532,
POGLUT1, PIH1D1, POLA1, SLC51A, TMUB2, ABCD2, ZBED6, NEK9, ARHGAP12, AP000347.2, TTC12-DT, H2BC8, AKR1B10P2, TYW2, SCD, AL049775.3, CTNS, G3BP1, MARCHF3, ENSG00000256540, CENPS, GTF2H4, CLMB, PDE3B, ENSG00000226819,
ZWILCH, LINC01592, PKM, PGAP2, SAMD5, GNPAT, APPL2, MED16, RN7SL672P, LUCAT1, ARL4C, GAP43, NKPD1, DDX17, AC073641.1, VPS35, CDHR3, SLC6A17, SLC35A3, FABP3, TMC1, GFRA1, PTK2, LINC01968, GLRX5,
ST6GALNAC6, TIMM23B, IGHMBP2, AP1M2, ENSG00000278952, PPP3CB, SLX9, DMAP1, CEP15, SLC38A9, AC145285.3, ELOF1, ZNF503-AS2, AP4M1, UBL7-DT, AIMP2, TSLIG3C, AAGAB, BTBD1, ID1, INPP5B, TFIP11-DT, LTC4S, USP33, ZNF699,
ENSG00000259500, GPX1, KANTR, ALKBH5, RNA5SP241, H1-2, KIFC3, CINP, PPIB, FMR1-AS1, PEX3, BMP8B, SCARNA20, LINC00513, TMEM11, CIP2A, ENSG00000203441, SETX, LINC01485, KRABD2, SAXO2, SLC24A1, CACNA1G-AS1, C18orf32, ENSG00000279821,
ATF2, ENSG00000249930, DNAJC17, DNAJA1, FAM50A, BORCS8, ALDH1L1-AS1, TPMT, EAPP, ZNF687, ZFPM1, TOR2A, ZNRF3-AS1, ENSG00000223716, LRP12, TRBV12-2, ALKBH1, SGMS2, ZGRF1, BTG1, PINX1, POU5F1, LAMB1, ZNFX1, ENSG00000159216,
ZNF552, TTC27, PLEKHG4, LARP4, ENSG00000259712, ZNF225-AS1, USP14, NASP, EVL, TAF1C, ZDHHC17, CCDC43, LIMS1, CLK3, PGF, SELENOW, GTPBP6, ZDHHC9, ENSG00000259522, AL137071.1, SYDE2, SEZ6L2, NUS1, SYN1, STX16-NPEPL1,
MIR3973, ENSG00000261427, DUSP5, AC135279.4, CSNK2B, POP4, RPUSD3, BOD1, MAN2C1, EXTL3-AS1, MED22, RNU6-394P, NUTM2A-AS1, VAPA, LOC124904890, NINJ2, BRME1, AC069079.1, AC138904.3, YJU2, MIR5188, SLC37A3, ENSG00000242147, UAP1L1, ENSG00000269590,
FAM8A1, AL627171.1, AC022916.1, FIZ1, SFR1, CCDC6, NFKBIL1, ZFYVE16, GINS1, PKN1, MANBAL, CALHM6, ALDH1B1, KLF7, FLNB, CUEDC1, INTS13, HLA-F, ENSG00000270714, ENSG00000249967, COL8A2, ENSG00000255663, METTL23, IFRD2, LOC101926907,
FAM114A1, HAUS7, SNAPC1, PCNT, SINHCAF, KLF4, SLC43A1, SLEAR, ZNF594-DT, PGD, TNFSF9, CTBP1-DT, SNAPIN, ENSG00000224897, DAAM1, ENSG00000258404, STAG3L4, OGT, AC104564.2, IFT20, ENSG00000237646, GAMT, LINC03146, RPS16, ZSCAN16-AS1,
HADH, MAGED1, UNC5B, PITX2, CAGE1, FOCAD-AS1, ENSG00000264488, DCUN1D2, AC112220.2, TMEM144, ITGB8, MTHFSD, CDCA2, EFHB, ZNF468, ERN1, BRD8, SNAP23, ENSG00000231304, UPF1, RPRD2, ENSG00000223473, GATD1-DT, RSPH1, MRPL51,
TUBB3, UBE2L5, AKAP13, AC091820.2, AL355297.3, PDE4C, IFT70A, CEP72, LOC105372209, UBE2Q2, SPACA3, PLA2G4D, AC100836.1, ENSG00000213160, RCOR3, RNF139, LRRC56, DENND5A, MFNG, RAB11FIP1, GRAMD2A, PURG, LOC100422493, CERS5, STAU1,
SLC2A4, PICALM, CMPK1, PRKCI, OR2F2, RGMB, NFU1, CALM2, ENSG00000224321, HDAC2, AP000894.4, ENSG00000238290, HSPD1, FBXL18, BRD10, TTC14, TLCD3A, ENSG00000258376, FXYD1, LOC101927413, ENSG00000279031, GFOD2, TMPPE, CBX8, LNCTAM34A,
BCYRN1, H2AC20, TTLL4, DHFR, KIF20B, IKZF5, ENSG00000282718, RUFY4, MIR762HG, POM121C, CASP7, LPIN1, ENSG00000258675, TXNL1, TFDP1, EMP2, AKAP11, CKB, ZNF674-AS1, ZEB2-AS1, ENTPD4, ZNF300, MTRES1, ZNF280B, AC092119.3,
TTC33, KIF21A, AC005786.2, ZC2HC1C, PPM1G, MIR2113HG, ZNF790-AS1, GLE1, DENND3, BIRC3, SFXN4, BTBD2, HCFC1R1, EXOSC7, SNRNP40, RPL13AP20, UBAP2, RBMS3-AS2, ZNF837, PLXND1, ZC3H12A, EMC6, RBM12, TMEM185B, DOC2A,
SNRPA1, ENSG00000279806, MCL1, CENPM, CILP2, ECT2, ZFC3H1, ENSG00000255254, UBE2F-SCLY, BBX, RPS9, RPS15, GTF2A2, RBMS1, BCL2, LHFPL5, ZNF44, MT-ND6, RSPH1-DT, TAF3, ABCA4, AGFG2, ENSG00000226864, HR, ANKRD12,
EXOSC8, AC114271.1, CLCC1, AC008805.2, PLK1, FBXL8, AC008686.1, ENSG00000260443, CFAP206, CHCHD1, ENSG00000239523, WEE1, MED9, RNU6ATAC, ITGB1BP2, ENSG00000283156, MED28P6, KDM4C, L3MBTL2, ZNF287, IP6K1, LHPP, BCKDHA, AP001363.2, AL512288.1,
AC027237.4, UBN1, TELO2, MTERF1, RAB3D, PSPC1, ZFPL1, ITSN2, ZNF2, TMEM179B, AC104389.2, KATNIP, PLA2G5, SDF4, BMS1P1, ENSG00000279369, ENSG00000273299, MTX1, MARCHF6, CDC50A, LAMB3, CTTN, CYBC1, ENSG00000263934, MKKS,
SLC39A13, CLBA1, HSD17B2, ENSG00000231547, PTRHD1, KIF2A, STK38, SUPV3L1, TENT5C-DT, ENGASE, PRDX3, GNB1, WASHC3, GPR39, AL021707.3, DSP, RASSF8-AS1, TSGA10, LRP4, UBE2V1P4, FIBCD1, SLC37A2, MRPL20, SKAP2, MRPL11,
MARS2, TMEM72-AS1, KIF3B, ENSG00000255439, DNAJB5P1, ENSG00000234477, BCL3, ZNF746, VTRNA1-1, TCF4, RCAN1, MEGF6, PRPF3, RPL10P15, DDX3X, LRIF1, SLC29A4, TLCD4, MIR1284, ENSG00000281501, CUL3, ASPH, TPM3P9, ENSG00000236519, HOXA13,
PARVB, LINC02114, NT5C, LOC100420647, MDH1, MTND4LP24, TIGD5, LINC02869, AC078929.1, HDGF, TMEM263, FARS2-AS2, ACO2, IL13RA1, XRRA1, AC004160.1, SMKR1, TAF9, DLC1, ENSG00000263293, PIP4K2A, AC129492.2, OCEL1, DCAF13, ZNF521,
LYPLAL1-DT, ARHGAP44, DNAJC25-GNG10, PLGRKT, ANKRD23, NQO2-AS1, MIR587, PBX3, CCR10, MRPL45, ASIC3, AP002761.4, STIMATE, FARSB, EGF, DDOST, CHURC1-FNTB, MIR4449, MIR3180-4, F12, DOCK7-DT, NUDT9, R3HDM4, NBPF1, ZNF227,
PRDM15, TMEM121, PTGER4, ABLIM2, C2, BTG3, MT-TE, LAMA3, CDS2, RNU5A-1, SOX6, TRAPPC2B, DDX25, AP000781.1, LINC02039, TAPBP, PLAAT4, LIG4, RANBP9, SPIRE1, AC105450.1, TNFRSF21, NAXD, AHI1, PRRC2A,
MAP2K2, FARP2, AL359636.1, BICRA, KBTBD6, RAB39A, LINC01392, ZNF544, SYT5, IPPK, ITM2B, ENSG00000267299, TSPAN5, KCNQ5, UBN2, PPP1R11, PSMD11, RPSAP43, FAM76A, SLC49A3, LRP2BP, ST7-OT4, TNS2, NUP188, ZBTB12,
SMU1, AC011374.1, SNRPC, XRCC5, ENSG00000223724, SLC16A2, KCMF1, NLRP10, ZNHIT2, TMEM187, CCDC69, LOC613206, CNKSR3, TMEM233, GDPD5, EOGT, DENND1A, CPT1C, DAGLB, RBBP8P2, RPL22L1, ENSG00000269476, DNAJC13, CNDP2, SLC41A3,
ARF1, ENSG00000270896, ZNF251, DGUOK, TMED2, TMEM158, PPARG, CCDC3, PAWRP1, ENSG00000259205, ENSG00000280304, ENSG00000130703, BYSL, SERPING1, OGG1, VMP1, LOC124901355, AP001178.1, COQ5, CCNB2, ENSG00000224467, EIF3A, DLD, AP001062.2, TMEM129,
ELOCP18, ENSG00000259171, ANKHD1, EGOT, KLRG1, CDCA3, DISC1, MIS18BP1, MICOS10, LINC02028, ENSG00000280161, AC131212.1, MID1, RAB11B-AS1, ZNF516-AS1, ANKRD31, LPAR1, AP004609.1, SUN1, PFDN5, SGMS1, COX10-DT, SH2D2A, MUC1, ENSG00000233747,
AFF1, ENSG00000267598, LACTB, CFAP96, SULT2B1, PAK1, SRGAP2C, PUS1, AC019254.1, AP2B1, ENSG00000264538, DBF4, NSG2, NRXN3, AMMECR1, ENSG00000236591, TNIP1, QTRT1, ANKRD39, ZNF135, BARHL1, MIEN1, USP36, FRG1CP, MGAT5B,
CTF1, ENSG00000279886, RPLP0, SNX14, CTSB, CLCNKA, ZNF616, CSRP1-AS1, NABP1, DYNLT2, ATP10D, BIN3, HINT3, LTB4R, SHISA4, TMEM274P, B3GLCT, OLFML2A, H4C8, MEPCE, FBXO45, ENSG00000197182, ECSIT, MTLN, SPDYC,
ZNF74, ENSG00000234502, ENSG00000272269, ADHFE1, CFB, ACY1, SIRAL1, PRKCA, GAS6-DT, VAV2, WARS1, TEP1, ASH1L, SGCD, MIR4757, MADD, HMG20A, BMI1, TMEM105, CAMK1D, ENSG00000126861, NMT1, LRIG3-DT, ENSG00000137843, NDUFAB1,
AOX1, MARF1, MLST8, DNAJC7, JMJD1C, POPDC3, RBBP9, C4orf33, AC008735.2, TOMM34, AC009806.1, MTCP1, ZC2HC1A, PGBD1, SMCHD1, ENSG00000259557, COX18, AL049780.2, DNAJC28, TXNDC16, RNY1P1, MNAT1, CLPP, LRRC46, UNKL-AS1,
ARHGAP32, GNA15-DT, CEMIP, LUM, DEF8, BST1, ZNF160, ENSG00000250244, SEMA3B, LARP1B, ENSG00000250222, SLC25A45, TLR12P, PPARA, AC020651.1, LINC02615, PCED1B-AS1, ERCC2, SMG1P5, QPCT, ROPN1L, ENSG00000105793, SLC30A4, AUP1, AP002008.1,
TMEM63B, IMPDH2, SNAI1, UBE2E2, CCDC157, SOCS2, ZNF781, ENSG00000271576, ZNF800, ZNF813, C2orf92, ESPL1, CD320, NDUFS2, DBT, GPR160, ENSG00000277460, NDUFS7, COL5A2, TRIM24, ERLIN1, RNF32-DT, RN7SL411P, CLPTM1, BPTF,
ENSG00000186854, SRP14-DT, IFT74-AS1, AC004691.1, ABL1, MYEF2, KLHL22, OSER1-DT, PTPN1, AL135905.1, PSD2-AS1, RRP7BP, PHLDB1, DIMT1P1, MINDY2-DT, AC020905.1, RNASEH1, SLC25A51, RNVU1-28, IMPG1, GXYLT1, LAMC1, TRMT61B, DNAJC24, ERLEC1,
ENSG00000279815, FAM199X, AC103952.1, ADGRG1, ATP6V1G2-DDX39B, ATE1, P3H2-AS1, FANCE, PDP2, OGDHL, ADORA1, TMEM234, MCEE, PTOV1, ZNF250, AL136131.3, BNC1, KLHL4, CCDC169, KIF18B, INTS10, MBNL1-AS1, DOHH, CCDC83, ADAT1,
ENSG00000248121, SIRT4, MYADM, CHI3L2, PDZD2, MTA1, RALB, ENSG00000205794, SYT8, MIR152, PQBP1, NOSTRIN, TADA3, OLFML2B, METTL2A, CMTR1, AKR1B10, THBS4, SHC4, PAQR8, PEAK3, PPAT, AC123768.2, LINC02166, NUP62,
PMVK, AKAP10, LOXL2-AS1, DPY19L4, AGPAT4, LINC02932, KLHL21, AP000936.1, CENPO, ARID3B, ORAI3, EXOSC1, PSMD1, AC093523.1, AC136475.7, SUV39H1, ZNF271P, NREP-AS1, SIRAL2, CLN6, PTGFR, TRMT10C, SPC24, ENSG00000215237, ENSG00000270775,
MIR365A, MANCR, TBC1D5, MAGEH1, ENSG00000232412, ENSG00000278977, TFB1M, TADA2B, ZFP14, SYNRG, SLC46A3, ZNF395, CDON, ARL8A, NEK2, WIPF2, CHGB, JOSD1, ILRUN, NOP9, RNA5SP89, MRPS9-AS1, INSYN2B, HNRNPC, ENSG00000235045
